Gene list: PMC3116035__F3
Species: Homo sapiens
Database: Harmonizome dataset PFOCR Pathway Figure Associations 2024
Description: A) Schematic outline of mitochondrial and metabolic pathways connected to the PPP in hepatocytes (Pathway Figure Optical Character Recognition, )
Study: PMC3116035
Link: https://pfocr.wikipathways.org/figures/PMC3116035__F3.html
Set type: pathway
Association: protein-pathway associations extracted from figures in published literature
Measurement: association by literature curation

Genes (11):
CD38, SOD2, FAS, C5, MTOR, BID, TCF4, CTNNB1, AR, AFP, LPO
